Organism: Homo sapiens
Source: Harmonizome dataset GeneRIF Biological Term Annotations
Set type: biological term
Association: gene-biological term associations from literature-supported statements describing functions of genes
Measurement: association by literature curation

Genes (8):
- PDIA2 (protein disulfide isomerase family A member 2)
- PLAUR (plasminogen activator, urokinase receptor)
- SERPINE1 (serpin family E member 1)
- EGFR (epidermal growth factor receptor)
- PLAT (plasminogen activator, tissue type)
- KLK4 (kallikrein related peptidase 4)
- CD44 (CD44 molecule (IN blood group))
- BSG (basigin (Ok blood group))

Gene list: surfaceassociated
